chromosome 22q11.2 deletion syndrome, distal
Rattus norvegicus, Alliance of Genome Resources disease annotations

A chromosomal deletion syndrome that has material basis in deletion of the chromosome 22q11.2 region, distinct from DiGeorge syndrome and velocardiofacial syndrome.

Identifier: DOID:0060413
Synonyms: DiGeorge syndrome and Velocardiofacial syndrome; distal 22q11.2 microdeletion syndrome
Parent terms: is a 22q11 Deletion Syndrome
Evidence codes: IEA electronic annotation

Associated genes (12):
- Dgcr8 (DGCR8 microprocessor complex subunit): implicated via orthology, IEA based on pash-1 (Cel)
- Hira (histone cell cycle regulator): implicated via orthology, IEA based on hira-1 (Cel)
- Med15 (mediator complex subunit 15): implicated via orthology, IEA based on mdt-15 (Cel)
- Mrpl40 (mitochondrial ribosomal protein L40): implicated via orthology, IEA based on mrpl-40 (Cel)
- Pi4ka (phosphatidylinositol 4-kinase alpha): implicated via orthology, IEA based on pifk-1A (Cel)
- Prodh1 (proline dehydrogenase 1): implicated via orthology, IEA based on prdh-1 (Cel)
- Slc25a1 (solute carrier family 25 member 1): implicated via orthology, IEA based on K11H3.3 (Cel)
- Snap29 (synaptosome associated protein 29): implicated via orthology, IEA based on snap-29 (Cel)
- Tango2 (transport and golgi organization 2 homolog): implicated via orthology, IEA based on hrg-9 (Cel)
- Tbx1 (T-box transcription factor 1): implicated via orthology, IEA based on mls-1 (Cel)
- Trmt2a (tRNA methyltransferase 2A): implicated via orthology, IEA based on trm-2A (Cel)
- Txnrd2 (thioredoxin reductase 2): implicated via orthology, IEA based on trxr-2 (Cel)
